nucleotide-excision repair
Pseudomonas aeruginosa PAO1, Gene Ontology annotations

A DNA repair process in which a small region of the strand surrounding the damage is removed from the DNA helix as an oligonucleotide. The small gap left in the DNA helix is filled in by the sequential action of DNA polymerase and DNA ligase. Nucleotide excision repair recognizes a wide range of substrates, including damage caused by UV irradiation (pyrimidine dimers and 6-4 photoproducts) and chemicals (intrastrand cross-links and bulky adducts).

Identifier: GO:0006289
Synonyms: NER; pyrimidine-dimer repair, DNA damage excision
Parent terms: is a DNA repair
Child terms with annotated genes: nucleotide-excision repair, DNA damage recognition (2); transcription-coupled nucleotide-excision repair (1)
Aspect: biological process
Evidence codes: IBA biological aspect of ancestor; IEA electronic annotation

Genes annotated directly (3):
- uvrA (excinuclease ABC subunit A): involved in, IEA
- uvrB (excinuclease ABC subunit B): involved in, IEA
- uvrC (excinuclease ABC subunit C): involved in, IEA; IBA

Further genes annotated to more specific terms (1):
- mfd (transcription-repair coupling factor)
